Phenotype: Trapezoidal vertebral body
Species: Homo sapiens
Database: Human Phenotype Ontology gene annotations
Description: An anomalous trapezoidal appearance of a vertebral body. A trapezoid is a four-sided shape that has two sides that are parallel and two sides that are not parallel. In this case, the two lateral sides of the vertebra are parallel, and the top and the bottom are slanted with respect to each other such that the vertebra is shorter in the front or back than on the other side.
Identifier: HP:0005621
Synonyms: Trapezoidal shaped vertebral bodies; Trapezoidal vertebral bodies
Parent terms: is a Abnormal vertebral body morphology

Genes with this phenotype in their diseases (1):
- HHAT (hedgehog acyltransferase): chondrodysplasia-pseudohermaphroditism syndrome (OMIM:600092, 1/2)
